Transcription factor: Stat2 (signal transducer and activator of transcription 2) (part 3 of 3)
Species: Mus musculus
Database: TFLink, small- and large-scale evidence

Targets, continued:
Rabggta, Rabggtb, Rabif, Rabl3, Rac1, Rac2, Racgap1, Rack1, Rad1, Rad17, Rad18, Rad23a, Rad23b, Rad50, Rad51, Rad51ap1, Rad51b, Rad51c, Rad51d, Rad52, Rad54b, Rad54l2, Rad9a, Rad9b, Rae1,
Raf1, Rai1, Rala, Ralb, Ralbp1, Ralgapa1, Ralgapa2, Ralgapb, Ralgds, Ralgps2, Raly, Ramac, Ran, Ranbp1, Ranbp2, Ranbp3, Ranbp6, Ranbp9, Rangap1, Rap1a, Rap1b, Rap1gds1, Rap2a, Rap2c, Rapgef1,
Rapgef2, Rapgef6, Rara, Rars1, Rars2, Rasa1, Rasa2, Rasa3, Rasa4, Rasal1, Rasd1, Rasgrp1, Rasgrp2, Rasgrp4, Rasl11b, Rassf1, Rassf2, Rassf5, Rassf7, Raver1, Raver2, Rb1, Rb1cc1, Rbak, Rbbp4,
Rbbp5, Rbbp6, Rbbp7, Rbbp8, Rbbp9, Rbck1, Rbfa, Rbis, Rbks, Rbl1, Rbl2, Rbm10, Rbm12, Rbm12b1, Rbm12b2, Rbm14, Rbm15b, Rbm17, Rbm18, Rbm19, Rbm22, Rbm25, Rbm26, Rbm27, Rbm3,
Rbm33, Rbm34, Rbm38, Rbm39, Rbm4, Rbm42, Rbm43, Rbm45, Rbm48, Rbm4b, Rbm5, Rbm6, Rbm7, Rbm8a, Rbms1, Rbms2, Rbmx, Rbmx2, Rbmxl1, Rbpj, Rbsn, Rbx1, Rc3h1, Rc3h2, Rcan1,
Rcan3, Rcbtb1, Rcbtb2, Rcc1, Rcc1l, Rcc2, Rccd1, Rce1, Rchy1, Rcn1, Rcn2, Rcor1, Rcsd1, Rdh10, Rdh11, Rdh13, Rdh5, Rdm1, Rdx, Recql, Recql4, Recql5, Reep4, Rela, Relb,
Relch, Rell1, Relt, Repin1, Reps1, Rer1, Rere, Resf1, Rest, Retreg1, Retreg2, Retreg3, Retsat, Rev1, Rev3l, Rex1bd, Rexo1, Rexo2, Rexo4, Rexo5, Rfc1, Rfc2, Rfc3, Rfc4, Rfc5,
Rfesd, Rffl, Rfk, Rfng, Rft1, Rftn1, Rfwd3, Rfx1, Rfx2, Rfx3, Rfx5, Rfx7, Rfxank, Rfxap, Rgcc, Rgl1, Rgl2, Rgp1, Rgs1, Rgs10, Rgs12, Rgs16, Rgs18, Rgs19, Rgs2,
Rgs9, Rgs9bp, Rhbdd1, Rhbdd2, Rhbdd3, Rheb, Rhebl1, Rhoa, Rhob, Rhobtb1, Rhog, Rhoh, Rhoq, Rhot1, Rhot2, Ribc1, Ric8a, Ric8b, Rictor, Rif1, Rigi, Rin2, Rin3, Ring1, Rinl,
Rint1, Riok2, Riok3, Riox1, Riox2, Ripk1, Ripk2, Ripk3, Rit1, Rita1, Rlf, Rlim, Rmc1, Rmdn1, Rmdn3, Rmi1, Rmi2, Rmnd1, Rmnd5a, Rmnd5b, Rmp64, Rnase6, Rnaseh1, Rnaseh2a, Rnaseh2b,
Rnasek, Rnasel, Rnd1, Rnd2, Rnf10, Rnf111, Rnf114, Rnf115, Rnf121, Rnf123, Rnf126, Rnf13, Rnf135, Rnf138, Rnf139, Rnf141, Rnf145, Rnf146, Rnf149, Rnf157, Rnf166, Rnf167, Rnf168, Rnf169, Rnf170,
Rnf181, Rnf185, Rnf187, Rnf19a, Rnf19b, Rnf20, Rnf213, Rnf214, Rnf215, Rnf216, Rnf220, Rnf225, Rnf24, Rnf25, Rnf26, Rnf31, Rnf34, Rnf38, Rnf4, Rnf40, Rnf41, Rnf43, Rnf44, Rnf6, Rnf7,
Rnf8, Rnft1, Rnft2, Rngtt, Rnh1, Rnls, Rnmt, Rnpc3, Rnpep, Rnpepl1, Ro60, Robo3, Rock1, Rock2, Rom1, Romo1, Ropn1l, Rorc, Rp9, Rpa3, Rpain, Rpap2, Rpap3, Rpe, Rpf1,
Rpf2, Rpgr, Rpgrip1l, Rpia, Rpl10, Rpl10a, Rpl11, Rpl12, Rpl13, Rpl13a, Rpl14, Rpl15, Rpl17, Rpl18, Rpl18a, Rpl19, Rpl21, Rpl22, Rpl22l1, Rpl23, Rpl23a, Rpl24, Rpl26, Rpl27, Rpl27a,
Rpl28, Rpl29, Rpl3, Rpl30, Rpl31, Rpl32, Rpl34, Rpl35, Rpl35a, Rpl36, Rpl36a, Rpl37, Rpl37a, Rpl38, Rpl39, Rpl4, Rpl41, Rpl5, Rpl6, Rpl7, Rpl7a, Rpl7l1, Rpl8, Rpl9, Rplp0,
Rplp1, Rplp2, Rpn1, Rpn2, Rpp14, Rpp21, Rpp25l, Rpp30, Rpp38, Rprd1a, Rprd1b, Rprd2, Rps10, Rps11, Rps12, Rps13, Rps14, Rps15, Rps15a, Rps16, Rps17, Rps18, Rps19, Rps19bp1, Rps2,
Rps20, Rps21, Rps23, Rps24, Rps25, Rps26, Rps27, Rps27a, Rps27l, Rps28, Rps29, Rps3, Rps3a1, Rps4x, Rps5, Rps6, Rps6ka1, Rps6ka3, Rps6ka5, Rps6kb1, Rps6kb2, Rps6kc1, Rps7, Rps8, Rps9,
Rpsa, Rptor, Rpusd1, Rpusd2, Rpusd4, Rraga, Rragb, Rragc, Rragd, Rras, Rras2, Rrbp1, Rreb1, Rrm1, Rrm2, Rrn3, Rrp1, Rrp12, Rrp15, Rrp1b, Rrp36, Rrp7a, Rrp8, Rrp9, Rrs1,
Rsad2, Rsbn1, Rsbn1l, Rsf1, Rsl1, Rsl1d1, Rsl24d1, Rsph10b, Rsph3a, Rsph3b, Rspry1, Rsrc1, Rsrc2, Rsrp1, Rsu1, Rtca, Rtcb, Rtel1, Rtf1, Rtf2, Rtl5, Rtl6, Rtn2, Rtn3, Rtn4,
Rtn4ip1, Rtp4, Rtraf, Rubcn, Rufy3, Rundc1, Runx3, Rusc1, Rusc2, Rusf1, Ruvbl1, Ruvbl2, Rwdd1, Rwdd2a, Rwdd2b, Rwdd3, Rwdd4a, Rxrb, Rxylt1, S100a10, S100a11, S100a3, S100a6, S100pbp, Saa3,
Saal1, Sack1d, Sacs, Sae1, Safb, Safb2, Samd1, Samd10, Samd4, Samd9l, Samhd1, Samm50, Samsn1, Samtor, Sap30, Sap30bp, Sapcd1, Sapcd2, Sar1a, Sar1b, Saraf, Sarnp, Sars2, Sart1, Sart3,
Sash3, Sass6, Sat1, Satb1, Sav1, Saxo2, Saxo6, Saysd1, Sbds, Sbf2, Sbk1, Sbno1, Sbno2, Sc5d, Scaf1, Scaf11, Scaf4, Scaf8, Scamp2, Scamp3, Scamp4, Scap, Scarb1, Scarb2, Scarf1,
Scd2, Scfd1, Scfd2, Scg2, Scimp, Sclt1, Scml4, Scn1b, Scn2b, Scnm1, Sco1, Sco2, Scrib, Scrn3, Scyl2, Scyl3, Sdad1, Sdc4, Sdcbp, Sde2, Sdf2, Sdf2l1, Sdf4, Sdha, Sdhaf2,
Sdhaf3, Sdhb, Sdhc, Sdhd, Sdk1, Sdr39u1, Sdr42e1, Sec11a, Sec11c, Sec13, Sec14l1, Sec16a, Sec22a, Sec22b, Sec22c, Sec23a, Sec23b, Sec23ip, Sec24a, Sec24c, Sec24d, Sec31a, Sec61a1, Sec61a2, Sec61b,
Sec61g, Sec62, Secisbp2, Secisbp2l, Seh1l, Sel1l, Selenbp1, Selenof, Selenoi, Selenok, Selenom, Selenoo, Selenot, Selenow, Sell, Selplg, Sema3b, Sema4a, Sema4b, Sema4d, Sema6b, Sema7a, Senp1, Senp2, Senp3,
Senp5, Senp6, Senp7, Senp8, Sephs1, Sephs2, Sepsecs, Septin10, Septin11, Septin2, Septin6, Septin7, Septin9, Serac1, Serbp1, Serf1, Serf2, Sergef, Serhl, Serinc1, Serinc3, Serinc4, Serinc5, Serp1, Serpina3f,
Serpina3g, Serpina3i, Serpinb6a, Serpinb6b, Serpinb9, Serpine1, Serpini1, Sertad1, Sertad2, Sertad3, Sesn1, Sesn2, Set, Setbp1, Setd1a, Setd1b, Setd2, Setd3, Setd5, Setd6, Setdb2, Setmar, Setx, Sf1, Sf3a1,
Sf3a2, Sf3a3, Sf3b1, Sf3b2, Sf3b3, Sf3b4, Sfi1, Sfmbt1, Sfn, Sfpq, Sfr1, Sfswap, Sft2d1, Sft2d2, Sfxn2, Sfxn4, Sgf29, Sgk1, Sgk3, Sgms1, Sgo1, Sgo2, Sgpl1, Sgsm2, Sgta,
Sgtb, Sh2b1, Sh2b2, Sh2b3, Sh2d2a, Sh2d3c, Sh2d6, Sh3bgrl3, Sh3bp1, Sh3bp2, Sh3bp5, Sh3bp5l, Sh3gl1, Sh3glb1, Sh3kbp1, Sh3tc1, Shank2, Sharpin, Shb, Shc1, Shfl, Shisa5, Shkbp1, Shld1, Shld2,
Shmt1, Shoc2, Shprh, Shq1, Siae, Siah2, Sidt1, Sidt2, Siglecg, Sigmar1, Sik1, Sik2, Sik3, Sike1, Simc1, Sin3a, Sin3b, Sinhcaf, Sipa1l1, Sipa1l3, Sir2l1, Siral2, Sirt1, Sirt3, Sirt4,
Sirt6, Sirt7, Siva1, Six1, Six5, Ska1, Ska3, Skap2, Ski, Skic2, Skic8, Skil, Skp1, Skp2, Sla, Slain1, Slain2, Slamf1, Slamf7, Slamf8, Slamf9, Slbp, Slc10a3, Slc10a7, Slc11a2,
Slc12a2, Slc12a6, Slc12a7, Slc13a1, Slc14a1, Slc15a3, Slc15a4, Slc16a1, Slc16a10, Slc16a13, Slc16a3, Slc16a6, Slc17a5, Slc17a8, Slc17a9, Slc19a1, Slc19a2, Slc1a4, Slc1a5, Slc20a1, Slc22a15, Slc22a21, Slc22a5, Slc23a2, Slc24a4,
Slc25a1, Slc25a11, Slc25a12, Slc25a13, Slc25a14, Slc25a16, Slc25a17, Slc25a19, Slc25a20, Slc25a22, Slc25a23, Slc25a25, Slc25a26, Slc25a27, Slc25a28, Slc25a29, Slc25a3, Slc25a30, Slc25a32, Slc25a36, Slc25a38, Slc25a39, Slc25a4, Slc25a40, Slc25a42,
Slc25a44, Slc25a45, Slc25a46, Slc25a51, Slc25a53, Slc26a2, Slc26a6, Slc28a2, Slc29a2, Slc29a3, Slc2a1, Slc2a3, Slc2a6, Slc2a9, Slc30a5, Slc30a6, Slc30a7, Slc30a9, Slc31a1, Slc33a1, Slc33a2, Slc35a1, Slc35a2, Slc35a3, Slc35a4,
Slc35a5, Slc35b1, Slc35b2, Slc35b3, Slc35b4, Slc35c1, Slc35d1, Slc35d2, Slc35e1, Slc35e2, Slc35f5, Slc35f6, Slc35g1, Slc35h1, Slc36a1, Slc37a1, Slc37a2, Slc37a3, Slc37a4, Slc38a1, Slc38a10, Slc38a12, Slc38a2, Slc38a6, Slc38a9,
Slc39a1, Slc39a10, Slc39a11, Slc39a13, Slc39a3, Slc39a4, Slc39a6, Slc39a7, Slc39a8, Slc39a9, Slc3a2, Slc41a1, Slc43a1, Slc43a2, Slc43a3, Slc44a1, Slc45a3, Slc48a1, Slc49a4, Slc4a11, Slc4a1ap, Slc4a2, Slc4a7, Slc50a1, Slc5a3,
Slc5a6, Slc60a2b, Slc61a1, Slc66a3, Slc68a1, Slc68a2, Slc6a21, Slc6a6, Slc6a9, Slc71a2, Slc72a1, Slc75a1, Slc7a1, Slc7a11, Slc7a2, Slc7a5, Slc7a6, Slc7a6os, Slc7a7, Slc9a1, Slc9a5, Slc9a8, Slc9d1, Slco3a1, Slco4a1,
Slf1, Slfn1, Slfn2, Slfn3, Slfn5, Slfn8, Slfn9, Slirp, Slk, Slmap, Sltm, Slu7, Slx1b, Slx4, Slx4ip, Slx9, Smad1, Smad2, Smad4, Smad5, Smad6, Smad7, Smagp, Smap1, Smap2,
Smarca4, Smarca5, Smarcad1, Smarcal1, Smarcb1, Smarcc1, Smarcc2, Smarcd1, Smarcd2, Smarce1, Smc1a, Smc2, Smc3, Smc4, Smc5, Smc6, Smchd1, Smcr8, Smdt1, Smg1, Smg5, Smg6, Smg7, Smg8, Smg9,
Smim10l1, Smim12, Smim13, Smim14, Smim19, Smim20, Smim29, Smim3, Smim30, Smim7, Smim8, Smn1, Smndc1, Smo, Smpd1, Smpd3, Smpd4, Sms, Smu1, Smurf1, Smurf2, Smyd2, Smyd3, Smyd5, Snai1,
Snap23, Snap29, Snap47, Snapc1, Snapc2, Snapc4, Snapc5, Snapin, Snd1, Snf8, Snhg16, Snip1, Snrk, Snrnp200, Snrnp27, Snrnp35, Snrnp40, Snrnp48, Snrnp70, Snrpa, Snrpa1, Snrpb, Snrpb2, Snrpc, Snrpd1,
Snrpd2, Snrpd3, Snrpe, Snrpg, Snu13, Snupn, Snw1, Snx1, Snx11, Snx12, Snx13, Snx14, Snx15, Snx16, Snx17, Snx18, Snx19, Snx2, Snx20, Snx25, Snx27, Snx29, Snx3, Snx30, Snx4,
Snx5, Snx6, Snx8, Snx9, Soat2, Socs1, Socs2, Socs3, Socs4, Socs5, Socs7, Sod1, Son, Sos1, Sowahc, Sp1, Sp100, Sp110, Sp2, Sp3, Sp4, Spa17, Spaca9, Spag1, Spag4,
Spag7, Spag9, Spast, Spata1, Spata13, Spata17, Spata2, Spata31e2, Spata33, Spata6, Spata7, Spc24, Spcs2, Spdl1, Spdye4b, Specc1l, Spef1l, Spg11, Spg7, Sphk1, Sphk2, Spice1, Spin4, Spindoc, Spink10,
Spint1, Spmip2, Spn, Spns1, Spop, Spopl, Spout1, Sppl2a, Sppl2b, Sppl3, Spr, Spred1, Spred2, Spring1, Sprtn, Spry1, Spry4, Spryd4, Spryd7, Spsb1, Spsb3, Sptan1, Sptbn1, Sptbn4, Sptlc1,
Sptlc2, Sptssa, Spty2d1, Sqle, Sqor, Sqstm1, Sra1, Srbd1, Srcap, Srd5a1, Srd5a3, Srebf1, Srebf2, Srek1ip1, Srf, Srfbp1, Srgap2, Srgap3, Srgn, Sri, Srl, Srm, Srp14, Srp19, Srp68,
Srp72, Srp9, Srpra, Srr, Srrd, Srrm1, Srrm2, Srrm3, Srrt, Srsf1, Srsf10, Srsf11, Srsf2, Srsf3, Srsf4, Srsf5, Srsf6, Srsf7, Srsf9, Srxn1, Ss18, Ss18l1, Ss18l2, Ssb, Ssbp1,
Ssbp2, Ssbp3, Ssc4d, Ssc5d, Ssh2, Ssmem1, Ssna1, Ssr1, Ssr2, Ssr3, Ssr4, Ssrp1, Ssu72, St13, St3gal3, St3gal4, St6gal1, St6galnac6, St7, St7l, St8sia4, Stag1, Stag2, Stag3, Stam,
Stam2, Stambp, Stambpl1, Stap1, Stard10, Stard3, Stard3nl, Stard4, Stard5, Stard6, Stard9, Stat3, Stat5b, Stat6, Stau1, Steap4, Stim1, Stim2, Stimate, Sting1, Stip1, Stk10, Stk11, Stk11ip, Stk16,
Stk17b, Stk24, Stk3, Stk32c, Stk35, Stk36, Stk38, Stk38l, Stk4, Stk40, Stkld1, Stmn1, Stn1, Stom, Stoml1, Stoml2, Stpg1, Stpg2, Strada, Stradb, Strap, Strbp, Strip1, Strn3, Strn4,
Stt3a, Stt3b, Stx11, Stx12, Stx16, Stx17, Stx18, Stx2, Stx4a, Stx5a, Stx8, Stxbp2, Stxbp3, Stxbp4, Styk1, Styx, Styxl1, Sub1, Sucla2, Suclg1, Suco, Suds3, Sufu, Sugct, Sugp1,
Sugp2, Sugt1, Sulf2, Sult2b1, Sult6b2, Sumf1, Sumf2, Sumo1, Sumo2, Sumo3, Sun1, Sun2, Suox, Supt16, Supt3, Supt4a, Supt5, Supt6, Supt7l, Supv3l1, Surf1, Surf2, Surf4, Surf6, Susd6,
Suv39h1, Suv39h2, Suz12, Svil, Swi5, Swsap1, Swt1, Syce2, Syf2, Syk, Sympk, Syne2, Syne3, Syngr2, Syngr4, Synj1, Synj2bp, Synpo, Synrg, Sypl1, Sys1, Syt11, Syt2, Syvn1, Szrd1,
Szt2, Tab1, Tab2, Tab3, Tacc1, Tacc3, Taco1, Tada2b, Tada3, Taf1, Taf10, Taf11, Taf12, Taf13, Taf15, Taf1a, Taf1b, Taf1c, Taf1d, Taf3, Taf4, Taf4b, Taf5, Taf5l, Taf6,
Taf6l, Taf7, Taf8, Taf9, Tafa3, Tagap, Tamalin, Tanc1, Tanc2, Tango2, Tank, Taok1, Taok2, Taok3, Tap1, Tap2, Tapbp, Tapbpl, Tapt1, Tarbp2, Tardbp, Tarm1, Tars1, Tars2, Tars3,
Tas1r1, Tasl2, Tasor, Tasor2, Tasp1, Tatdn1, Tatdn2, Tatdn3, Tax1bp1, Tax1bp3, Taz, Tbc1d1, Tbc1d10b, Tbc1d10c, Tbc1d13, Tbc1d14, Tbc1d15, Tbc1d17, Tbc1d19, Tbc1d2, Tbc1d20, Tbc1d22a, Tbc1d22b, Tbc1d23, Tbc1d25,
Tbc1d31, Tbc1d32, Tbc1d5, Tbc1d7, Tbc1d8b, Tbca, Tbcc, Tbccd1, Tbcel, Tbck, Tbk1, Tbkbp1, Tbl1xr1, Tbl2, Tbl3, Tbp, Tbpl1, Tbrg1, Tbrg4, Tbx21, Tbxas1, Tcaim, Tcea1, Tcea2, Tceal9,
Tceanc, Tceanc2, Tcerg1, Tcf12, Tcf19, Tcf25, Tcf3, Tcf4, Tcf7l2, Tchp, Tcirg1, Tcof1, Tcp1, Tcp11l1, Tcp11l2, Tcta, Tctn1, Tdg, Tdp1, Tdp2, Tdrd3, Tdrd7, Tec, Tecpr2, Tecr,
Tedc1, Tedc2, Teddm2, Tef, Tefm, Telo2, Ten1, Tent2, Tent4a, Tent4b, Tent5a, Tent5c, Tent5d, Tep1, Tepsin, Terb1, Terf2, Terf2ip, Tes, Tesk2, Tesmin, Tespa1, Tet2, Tet3, Tex10,
Tex14, Tex15, Tex2, Tex30, Tfam, Tfb1m, Tfb2m, Tfcp2, Tfdp1, Tfe3, Tfeb, Tfec, Tfg, Tfip11, Tfpt, Tfrc, Tg, Tgfb1, Tgfb3, Tgfbr2, Tgfbrap1, Tgif1, Tgs1, Tgtp1, Tgtp2,
Tha1, Thada, Thap1, Thap11, Thap2, Thap3, Thap4, Thap7, Them4, Them6, Themis, Thg1l, Thnsl1, Thoc1, Thoc2, Thoc2l, Thoc3, Thoc6, Thop1, Thrap3, Thtpa, Thumpd1, Thumpd2, Thumpd3, Thy1,
Thyn1, Tia1, Tial1, Tiam1, Ticam1, Ticrr, Tifab, Tigar, Tigd2, Tigd5, Timcc, Timeless, Timm10, Timm10b, Timm13, Timm17a, Timm17b, Timm21, Timm22, Timm23, Timm44, Timm50, Timm8b, Timm9, Timmdc1,
Tinf2, Tiparp, Tipin, Tiprl, Tirap, Tjp2, Tk2, Tkt, Tlcd1, Tlcd2, Tlcd3a, Tle4, Tlk1, Tlk2, Tln1, Tlnrd1, Tlr11, Tlr2, Tlr3, Tlr4, Tlr6, Tlr9, Tm2d1, Tm2d3, Tm7sf3,
Tm9sf1, Tm9sf2, Tm9sf3, Tm9sf4, Tma16, Tma7, Tmbim1, Tmbim4, Tmbim6, Tmc3, Tmc6, Tmc8, Tmcc1, Tmco1, Tmco4, Tmco6, Tmed1, Tmed10, Tmed2, Tmed4, Tmed5, Tmed7, Tmed8, Tmed9, Tmem100,
Tmem101, Tmem106a, Tmem106b, Tmem107, Tmem109, Tmem11, Tmem115, Tmem116, Tmem120a, Tmem120b, Tmem123, Tmem126a, Tmem126b, Tmem127, Tmem128, Tmem129, Tmem131, Tmem131l, Tmem135, Tmem138, Tmem140, Tmem143, Tmem144, Tmem147, Tmem14c,
Tmem154, Tmem156, Tmem160, Tmem161a, Tmem161b, Tmem165, Tmem167, Tmem167b, Tmem168, Tmem170, Tmem170b, Tmem175, Tmem177, Tmem179b, Tmem18, Tmem183a, Tmem184b, Tmem184c, Tmem185a, Tmem186, Tmem19, Tmem192, Tmem198, Tmem201, Tmem203,
Tmem208, Tmem209, Tmem214, Tmem216, Tmem217, Tmem218, Tmem219, Tmem220, Tmem222, Tmem223, Tmem229b, Tmem230, Tmem234, Tmem237, Tmem240, Tmem242, Tmem248, Tmem256, Tmem258, Tmem26, Tmem260, Tmem267, Tmem268, Tmem270, Tmem33,
Tmem35b, Tmem38b, Tmem39a, Tmem39b, Tmem41b, Tmem42, Tmem43, Tmem50a, Tmem59, Tmem60, Tmem62, Tmem63b, Tmem64, Tmem65, Tmem67, Tmem68, Tmem69, Tmem70, Tmem79, Tmem86a, Tmem87a, Tmem87b, Tmem94, Tmem9b, Tmf1,
Tmie, Tmigd1, Tmigd3, Tmod3, Tmpo, Tmppe, Tmsb10, Tmsb4x, Tmt1a, Tmtc2, Tmtc3, Tmtc4, Tmub1, Tmub2, Tmx1, Tmx3, Tmx4, Tnf, Tnfaip1, Tnfaip2, Tnfaip3, Tnfaip8, Tnfaip8l1, Tnfaip8l2, Tnfaip8l3,
Tnfrsf12a, Tnfrsf14, Tnfrsf18, Tnfrsf1a, Tnfrsf1b, Tnfrsf22, Tnfrsf23, Tnfrsf4, Tnfrsf8, Tnfrsf9, Tnfsf10, Tnfsf11, Tnfsf13b, Tnfsf14, Tnfsf4, Tnfsf8, Tnfsf9, Tnip1, Tnip2, Tnip3, Tnks, Tnks2, Tnni1, Tnni2, Tnpo1,
Tnpo2, Tnpo3, Tnrc6b, Tnrc6c, Tns3, Tob1, Tob2, Toe1, Togaram1, Togaram2, Tollip, Tom1l2, Tomm20, Tomm22, Tomm34, Tomm40, Tomm40l, Tomm5, Tomm6, Tomm7, Tomm70a, Top1, Top2a, Top2b, Top3a,
Top3b, Top6bl, Topbp1, Topors, Tor1a, Tor1aip1, Tor1aip2, Tor1b, Tor2a, Tor3a, Tor4a, Tox, Tox4, Tpbg, Tpcn2, Tpd52, Tpd52l2, Tpgs1, Tpgs2, Tpi1, Tpk1, Tpm1, Tpm3, Tpm4, Tpmt,
Tpp1, Tpp2, Tpr, Tpra1, Tprg1l, Tprkb, Tprn, Tpst1, Tpst2, Tpt1, Tpx2, Tra2a, Tra2b, Trabd, Trac, Tradd, Traf1, Traf2, Traf3, Traf3ip3, Traf4, Traf5, Traf6, Traf7, Trafd1,
Traip, Traj11, Traj12, Traj17, Traj19, Traj2, Traj20, Traj21, Traj3, Traj39, Traj43, Traj9, Trak2, Tram1, Tram2, Trap1, Trappc1, Trappc10, Trappc11, Trappc12, Trappc13, Trappc14, Trappc2, Trappc2b, Trappc2l,
Trappc3, Trappc4, Trappc6a, Trappc6b, Trappc8, Trappc9, Trav6n-6, Trbc1, Trbj1-1, Trbj1-2, Trbj2-1, Trbj2-2, Trbj2-5, Trbj2-7, Trbv1, Trbv12-2, Trbv13-2, Trbv19, Trbv31, Trdmt1, Trem2, Treml6, Trex1, Triap1, Trib1,
Trib2, Trib3, Trim11, Trim12a, Trim12c, Trim13, Trim14, Trim17, Trim2, Trim21, Trim23, Trim24, Trim25, Trim26, Trim27, Trim28, Trim30a, Trim30b, Trim30d, Trim32, Trim34a, Trim34b, Trim35, Trim37, Trim39,
Trim41, Trim44, Trim45, Trim46, Trim56, Trim59, Trim68, Triobp, Trip11, Trip12, Trip13, Trip4, Trit1, Trmo, Trmt1, Trmt10a, Trmt10b, Trmt10c, Trmt11, Trmt112, Trmt13, Trmt1l, Trmt2a, Trmt44, Trmt5,
Trmt6, Trmt61a, Trmu, Trnau1ap, Trnp1, Trnt1, Troap, Trp53, Trp53bp2, Trp53i11, Trp53i13, Trp53inp1, Trp53rka, Trp53rkb, Trpc1, Trpc4ap, Trpm7, Trpm8, Trps1, Trpt1, Trrap, Trub1, Trub2, Tsacc, Tsc1,
Tsc2, Tsc22d1, Tsc22d2, Tsc22d3, Tsc22d4, Tsen15, Tsen2, Tsen34, Tsen54, Tsfm, Tsg101, Tsga10, Tsku, Tsn, Tsnax, Tsnaxip1, Tspan13, Tspan14, Tspan31, Tspan4, Tspan5, Tspo, Tspoap1, Tspyl1, Tspyl2,
Tsr1, Tsr3, Tssc4, Tssk6, Tst, Tstd2, Tstd3, Ttc1, Ttc13, Ttc14, Ttc17, Ttc19, Ttc21a, Ttc3, Ttc32, Ttc33, Ttc39b, Ttc39d, Ttc4, Ttc5, Ttc7, Ttc7b, Ttc9b, Ttc9c, Ttf1,
Tti1, Tti2, Ttk, Ttll1, Ttll11, Ttll12, Ttll13, Ttll4, Ttll5, Ttll7, Ttpal, Ttyh3, Tuba1a, Tuba1b, Tuba4a, Tubb2a, Tubb3, Tubb4b, Tubb5, Tubd1, Tube1, Tubg1, Tubgcp3, Tubgcp4, Tubgcp5,
Tubgcp6, Tufm, Tulp3, Tulp4, Tusc1, Tusc2, Tusc3, Tut1, Tut4, Tut7, Tvp23b, Twf1, Twf2, Twnk, Txlna, Txlnb, Txlng, Txn1, Txn2, Txndc11, Txndc12, Txndc15, Txndc5, Txndc9, Txnip,
Txnl1, Txnl4a, Txnl4b, Txnrd1, Txnrd2, Tyms, Tysnd1, Tyw1, Tyw2, Tyw3, Tyw5, Tzmp1, U2af1, U2af1l4, U2af2, U2surp, Uap1, Uap1l1, Uba1, Uba2, Uba5, Uba52, Uba6, Uba7, Ubac1,
Ubac2, Ubald1, Ubald2, Ubap1, Ubap2, Ubap2l, Ubash3b, Ubb, Ubc, Ube2a, Ube2b, Ube2c, Ube2d2a, Ube2d3, Ube2e1, Ube2e3, Ube2f, Ube2g1, Ube2g2, Ube2h, Ube2i, Ube2j1, Ube2j2, Ube2l3, Ube2m,
Ube2n, Ube2q1, Ube2q2, Ube2s, Ube2t, Ube2v1, Ube2v2, Ube2w, Ube2z, Ube3a, Ube3b, Ube3c, Ube4a, Ube4b, Ubfd1, Ubiad1, Ubl3, Ubl4a, Ubl5, Ubl7, Ublcp1, Ubn1, Ubn2, Ubox5, Ubp1,
Ubqln1, Ubqln2, Ubqln4, Ubr1, Ubr2, Ubr3, Ubr4, Ubr5, Ubr7, Ubtd1, Ubxn1, Ubxn11, Ubxn2a, Ubxn2b, Ubxn4, Ubxn6, Ubxn8, Uchl5, Uck1, Uck2, Ucp2, Uevld, Ufd1, Ufl1, Ufm1,
Ufsp1, Ufsp2, Ugcg, Ugdh, Uggt1, Uggt2, Ugt1a1, Ugt1a6a, Uhmk1, Uhrf1, Uhrf2, Uimc1, Ulbp1, Ulk1, Ulk2, Ulk3, Ulk4, Umad1, Umps, Unc119, Unc119b, Unc13a, Unc13d, Unc45a, Unc50,
Unc5cl, Unk, Unkl, Upf1, Upf2, Upf3a, Upf3b, Upp1, Upp2, Uqcc1, Uqcc3, Uqcc4, Uqcc5, Uqcc6, Uqcr10, Uqcr11, Uqcrc1, Uqcrc2, Uqcrfs1, Uqcrh, Uqcrq, Urb1, Urb2, Urgcp, Uri1,
Urm1, Urod, Uros, Usb1, Use1, Usf1, Usf2, Usf3, Ushbp1, Uso1, Usp1, Usp10, Usp12, Usp14, Usp15, Usp16, Usp18, Usp19, Usp2, Usp20, Usp21, Usp22, Usp24, Usp25, Usp27x,
Usp28, Usp3, Usp30, Usp32, Usp34, Usp36, Usp37, Usp38, Usp4, Usp40, Usp42, Usp45, Usp46, Usp47, Usp48, Usp5, Usp53, Usp54, Usp6nl, Usp8, Usp9x, Uspl1, Utp14a, Utp14b, Utp15,
Utp18, Utp20, Utp23, Utp25, Utp3, Utp4, Utp6, Uvrag, Uvssa, Uxs1, Uxt, Vac14, Vamp1, Vamp2, Vamp3, Vamp4, Vamp5, Vamp8, Vangl2, Vapa, Vars1, Vars2, Vasp, Vav1, Vav2,
Vav3, Vbp1, Vcam1, Vcan, Vcf1, Vcl, Vcp, Vcpip1, Vcpkmt, Vdac1, Vdac2, Vdac3, Vegfa, Vegfb, Vezf1, Vezt, Vgf, Vgll4, Vhl, Vim, Vipas39, Virma, Vkorc1, Vkorc1l1, Vma12,
Vma21, Vma22, Vmac, Vmn1r4, Vmp1, Vpreb1a, Vps11, Vps13a, Vps13b, Vps13d, Vps16, Vps18, Vps25, Vps26a, Vps26c, Vps28, Vps29, Vps33a, Vps33b, Vps35l, Vps36, Vps37a, Vps37b, Vps37d, Vps39,
Vps41, Vps45, Vps4a, Vps4b, Vps50, Vps51, Vps52, Vps53, Vps54, Vps72, Vps8, Vps9d1, Vrk1, Vrk2, Vrk3, Vsir, Vta1, Vti1a, Vti1b, Vwa1, Vwa5a, Vwa8, Vwc2l, Vwf, Wac,
Wapl, Wars1, Was, Wasf1, Wasf2, Washc1, Washc2, Washc3, Washc4, Washc5, Wasl, Wbp11, Wbp1l, Wbp2, Wbp4, Wdfy1, Wdfy2, Wdfy3, Wdfy4, Wdhd1, Wdpcp, Wdr1, Wdr11, Wdr12, Wdr19,
Wdr24, Wdr25, Wdr26, Wdr3, Wdr31, Wdr33, Wdr35, Wdr36, Wdr37, Wdr38, Wdr4, Wdr41, Wdr43, Wdr44, Wdr45, Wdr45b, Wdr46, Wdr47, Wdr48, Wdr5, Wdr53, Wdr55, Wdr59, Wdr5b, Wdr6,
Wdr62, Wdr7, Wdr70, Wdr73, Wdr74, Wdr75, Wdr76, Wdr77, Wdr81, Wdr82, Wdr83, Wdr83os, Wdr89, Wdr90, Wdr93, Wfdc17, Wfdc3, Whamm, Whr1, Whrn, Wipf1, Wipf2, Wipi2, Wiz, Wnk1,
Wnt9a, Wrap53, Wrap73, Wrn, Wsb1, Wsb2, Wtap, Wwox, Wwp1, Wwp2, Xab2, Xaf1, Xbp1, Xiap, Xkr5, Xndc1, Xntrpc, Xpa, Xpc, Xpnpep1, Xpnpep3, Xpo1, Xpo4, Xpo5, Xpo6,
Xpo7, Xpot, Xpr1, Xrcc1, Xrcc2, Xrcc4, Xrcc5, Xrcc6, Xrn1, Xrn2, Xrra1, Xtbd1, Xylt2, Yae1d1, Yap1, Yars1, Yars2, Ybx1, Ybx3, Yeats4, Yes1, Yif1a, Yif1b, Yipf1, Yipf2,
Yipf3, Yipf4, Yipf5, Yipf6, Yjefn3, Yju2, Yju2b, Ykt6, Ylpm1, Yme1l1, Ypel2, Ypel3, Ypel4, Ypel5, Yrdc, Ythdc1, Ythdf2, Ythdf3, Ywhab, Ywhae, Ywhag, Ywhah, Ywhaq, Ywhaz, Yy1,
Yy2, Zap70, Zbed4, Zbed6, Zbp1, Zbtb10, Zbtb11, Zbtb14, Zbtb17, Zbtb18, Zbtb2, Zbtb20, Zbtb21, Zbtb22, Zbtb24, Zbtb25, Zbtb26, Zbtb3, Zbtb32, Zbtb34, Zbtb35, Zbtb37, Zbtb4, Zbtb40, Zbtb41,
Zbtb43, Zbtb44, Zbtb45, Zbtb48, Zbtb49, Zbtb5, Zbtb6, Zbtb7a, Zbtb8os, Zbtb9, Zc2hc1a, Zc2hc1c, Zc3h10, Zc3h11a, Zc3h12a, Zc3h12d, Zc3h13, Zc3h14, Zc3h15, Zc3h18, Zc3h3, Zc3h4, Zc3h6, Zc3h7a, Zc3h8,
Zc3hav1, Zc3hav1l, Zc3hc1, Zcchc10, Zcchc17, Zcchc2, Zcchc3, Zcchc4, Zcchc7, Zcchc8, Zcchc9, Zcrb1, Zcwpw1, Zdhhc12, Zdhhc13, Zdhhc15, Zdhhc16, Zdhhc17, Zdhhc18, Zdhhc21, Zdhhc3, Zdhhc4, Zdhhc5, Zdhhc6, Zdhhc7,
Zeb1, Zeb2, Zer1, Zfand1, Zfand2a, Zfand2b, Zfand3, Zfand5, Zfas1, Zfat, Zfc3h1, Zfp1, Zfp1006, Zfp106, Zfp109, Zfp11, Zfp110, Zfp113, Zfp119a, Zfp119b, Zfp12, Zfp141, Zfp142, Zfp143, Zfp146,
Zfp148, Zfp160, Zfp180, Zfp182, Zfp189, Zfp202, Zfp207, Zfp213, Zfp217, Zfp219, Zfp229, Zfp235, Zfp236, Zfp239, Zfp24, Zfp251, Zfp26, Zfp260, Zfp263, Zfp266, Zfp267, Zfp27, Zfp276, Zfp277, Zfp28,
Zfp280b, Zfp280c, Zfp280d, Zfp282, Zfp287, Zfp292, Zfp316, Zfp318, Zfp319, Zfp322a, Zfp324, Zfp326, Zfp335, Zfp341, Zfp346, Zfp35, Zfp358, Zfp36, Zfp362, Zfp367, Zfp369, Zfp36l1, Zfp36l2, Zfp382, Zfp383,
Zfp384, Zfp386, Zfp39, Zfp395, Zfp397, Zfp398, Zfp407, Zfp408, Zfp41, Zfp414, Zfp420, Zfp422, Zfp426, Zfp429, Zfp438, Zfp444, Zfp446, Zfp451, Zfp455, Zfp456, Zfp457, Zfp458, Zfp46, Zfp472, Zfp473,
Zfp493, Zfp507, Zfp51, Zfp512, Zfp512b, Zfp513, Zfp516, Zfp518a, Zfp523, Zfp524, Zfp54, Zfp553, Zfp558, Zfp560, Zfp563, Zfp566, Zfp568, Zfp574, Zfp579, Zfp58, Zfp580, Zfp592, Zfp593, Zfp595, Zfp597,
Zfp598, Zfp60, Zfp606, Zfp607b, Zfp609, Zfp61, Zfp617, Zfp619, Zfp62, Zfp622, Zfp623, Zfp629, Zfp637, Zfp638, Zfp639, Zfp64, Zfp644, Zfp646, Zfp65, Zfp652, Zfp653, Zfp655, Zfp658, Zfp661, Zfp664,
Zfp668, Zfp672, Zfp68, Zfp687, Zfp688, Zfp689, Zfp69, Zfp691, Zfp692, Zfp696, Zfp7, Zfp703, Zfp706, Zfp707, Zfp708, Zfp709, Zfp710, Zfp712, Zfp715, Zfp729a, Zfp729b, Zfp738, Zfp74, Zfp740, Zfp746,
Zfp747, Zfp748, Zfp758, Zfp759, Zfp760, Zfp763, Zfp764l1, Zfp768, Zfp770, Zfp771, Zfp777, Zfp784, Zfp787, Zfp788, Zfp790, Zfp800, Zfp808, Zfp809, Zfp810, Zfp821, Zfp825, Zfp827, Zfp830, Zfp839, Zfp84,
Zfp846, Zfp865, Zfp866, Zfp867, Zfp87, Zfp871, Zfp882, Zfp90, Zfp91, Zfp933, Zfp94, Zfp942, Zfp944, Zfp945, Zfp946, Zfp950, Zfp958, Zfp959, Zfp974, Zfp994, Zfp995, Zfpl1, Zfpm1, Zfr, Zfr2,
Zfx, Zfyve19, Zfyve26, Zfyve27, Zgpat, Zgrf1, Zhx1, Zhx2, Zhx3, Zkscan1, Zkscan14, Zkscan17, Zkscan3, Zkscan4, Zkscan5, Zkscan6, Zkscan8, Zmat1, Zmat2, Zmat5, Zmiz2, Zmpste24, Zmym1, Zmym3, Zmym5,
Zmym6, Zmynd11, Zmynd12, Zmynd15, Zmynd19, Znfx1, Zng1, Znhit1, Znhit2, Znhit3, Znhit6, Znrd2, Znrf1, Znrf2, Znrf3, Zpr1, Zranb1, Zranb2, Zranb3, Zrsr2, Zscan12, Zscan2, Zscan20, Zscan21, Zscan22,
Zscan25, Zscan26, Zscan29, Zswim3, Zswim4, Zswim6, Zswim7, Zswim8, Zswim9, Zup1, Zw10, Zwilch, Zwint, Zxdc, Zyg11b, Zyx, Zzef1, Zzz3
